# periventricular stratum of m2ADL

Organism: Mus musculus (genes given as human orthologs)
Source: Harmonizome dataset Allen Brain Atlas Adult Mouse Brain Tissue Gene Expression Profiles
Set type: tissue
Association: gene-tissue associations by differential expression of gene across tissues
Measurement: gene expression by in situ hybridization

High expression (535):
FAM3B, TRPV6, CCL1, USP35, NPHS1, SLC2A2, CCDC17, ASGR2, ZNF426, TTLL10, UGT2A2, TRIM6-TRIM34, PLA2G4F, KLHL6, DNHD1, OTOA, PTRHD1, GKAP1, RASEF, MAPKAPK3, TMEM121, ANAPC13, FAM167A, KIF16B, PSMB9,
ZNF688, MYO1E, UBE2E1, ACBD7, CEACAM19, BATF, SEMA4D, DPEP3, CBFB, NFRKB, NPM3, TTC21A, KRT39, CRYGD, GABRG2, CDC25C, OR56A4, SCARF2, NT5C1A, SDAD1, MGRN1, NR0B2, ANGPT4, BTBD7, LDLRAD3,
CASP9, TTC16, NUP35, ORAI1, DTL, S100A13, FBXL8, ABCC4, TRIM66, AP1S2, BBS9, PAQR5, PIP5KL1, EPHB3, ACRV1, HERPUD1, IBSP, C10orf53, ABRACL, SPECC1, UBQLN2, RWDD2A, ZIC5, RRP15, UBR7,
TMEM39A, TCP11X2, TULP3, GPATCH1, VAMP5, TNFAIP8, ZNF558, DNAI1, ZBTB7A, MS4A5, MAB21L4, TRIM21, MIER1, VWA5B2, TTC8, KRT16, PLSCR5, TRIM7, NETO2, C6orf118, MIOX, MID1, TAF15, WDPCP, GAPT,
AHCTF1, WDR35, KCNK5, KAT8, SEMA6A, ABTB1, EPHB1, SUSD3, ARRB2, CEP192, LRRN4, LRRC61, SEMA7A, SIRAL2, ATP13A2, DSCAM, POLG2, BNC2, TMEM220, LRRC43, TFCP2L1, WNT4, SPAG5, SNX30, NFKB1,
CYP2J2, GTF2E1, RPS18, RASSF7, CLDN7, ONECUT1, DISP1, CDR2L, STK24, FAM76A, RPE65, TMEM177, HPF1, C8G, SERPINE2, MAB21L1, PCDHB1, GABPA, IKZF5, SMARCA2, AKAP7, EPG5, SPATA33, SDHAF3, CA9,
PTPRM, ZNF182, TRIM10, PRDM11, PPIL6, LOC728763, INTS14, DOP1B, C6orf163, CLCN7, ARNT, DNAH12, GPC5, DGCR2, RP9, ZNF655, HIF1AN, PLA2G12A, PDK3, KIDINS220, CACHD1, DPY19L2, AIP, PRSS33, OGFOD1,
MIS18BP1, ALDOB, DENND4B, C4orf46, ZNF773, TEKT1, OXLD1, PNLIPRP1, LOC730159, RLIG1, PCM1, GRIN2D, OPHN1, CYTH3, RHCG, REN, ZFP64, STIL, SMAD9, MAP6D1, KIZ, VAMP4, TCEANC2, CRYZL1, PHC3,
OMD, MARS1, GRIN1, ZEB1, ATP8A1, MYOT, PROS1, KRT81, MEIOC, STYXL2, MAPK8IP3, PYY, ZNF142, IRAG2, RBM27, LIPT2, PYGM, PCSK6, FBXO36, POLR3B, GABPB1, TENT5D, TMEM212, SLC8A3, STBD1,
HES2, FAM120C, LRRC36, KHDRBS2, LIN28B, RBL2, TTK, GSTO2, PATJ, ZNF503, CCL28, L3MBTL4, ASL, CCDC97, ALDH1A3, MBD6, HMMR, TSPAN15, SYNE4, PRAM1, CARD19, MRPL24, NODAL, SPATA18, KLHL1,
SEMA3B, SAFB, CD83, GDPD3, SRL, DVL1, LMF1, WNT8A, GLB1, GHR, SLC6A12, SLC46A2, WNT3, MOCS2, SH2D6, HMGCLL1, SLC29A2, IFT43, ZBTB24, IL18RAP, DNAH2, AK9, XRRA1, ITGB6, PRSS41,
MPEG1, NBR1, H2AZ1, DCAF11, CHRAC1, TSGA10, OSGIN2, EXOC1, HJURP, MAEA, PCDHGB3, UPF3A, SEMA3F, ATP7B, LINGO4, TFF1, PIK3CA, ISL2, ULK4, CHUK, HOXA9, EBI3, SLC22A6, PLXNA1, PARP4,
ENKUR, PEG3, CCDC180, AK7, CLEC5A, PREX2, GPATCH2, SH3GL1, EIF4E, WDFY1, ANXA2, SAXO4, PAQR6, POLL, ZNF518B, SHARPIN, ZNF445, POFUT1, RAB28, PCDHB16, OSGEP, WNT2, DSG2, NEU3, NIPBL,
ITGA8, ITPKB, CUBN, BTNL9, ARHGEF15, EFHC1, TWIST1, KIFC2, GABRR2, RRM1, KCNB2, CFAP44, HSF4, GAP43, HECA, STRAP, CPNE3, VDR, EZH2, PLK5, LILRB4, LRRC46, SUPT16H, OPRL1, MZF1,
DPP7, IRX1, RAB11B, ZNF398, FBXO3, RMDN1, B2M, CRELD2, B3GNT5, MOSPD3, UCHL3, MYBPH, AMHR2, RGS9BP, MKRN3, CAPN10, ZNF106, RARRES2, UAP1L1, TOX4, EVX1, NAE1, IGFBPL1, MAFK, ORMDL2,
POGLUT1, COL18A1, PAQR7, STK25, LARP4, FBXL13, TRMO, RGS17, EFHC2, ZBTB1, RBM28, MAN2C1, ZNF692, ZNF169, FAF2, SLC26A1, SHROOM2, TSPAN32, SLC12A5, NPAS1, LRRC3C, HEXIM2, CLDN18, NBAS, TRERF1,
KCNU1, FAM47A, ICMT, CABCOCO1, CCDC187, ATR, USP39, TMEM117, HEATR5A, DOCK6, SPTSSA, PREP, PAIP1, CFAP91, DLL4, WIPI2, CASQ1, RPS15A, PHF1, DNAJC5B, DNAI3, GATC, ADGRF1, CBFA2T3, EMC10,
HTR2C, E4F1, COL16A1, KCNT1, ZFP28, NPB, ADPRM, CYP2C9, STX16, LOC728392, C16orf46, SNRPN, GTPBP4, PTGER3, DMXL1, LHX1, GJB3, KREMEN1, FTO, GRM8, PRDM16, CHFR, GIT2, POU4F1, MKNK1,
HAAO, CDC23, GPM6A, MED12L, UBXN10, EYA3, C20orf96, LYZL6, SCAF11, C8orf76, PRSS22, TAS2R4, RHAG, CCDC181, DNMT3L, ADH4, DHX9, CORIN, RAB33B, INTS11, ZMIZ2, DRC7, SLCO4C1, PAK4, TTC29,
CCDC191, TEX261, KANK3, TAF1A, SLC35A5, EBF3, HMX1, PBLD, AGR3, SERTAD3, RBM14, CFAP157, LTBP3, USP29, VWC2, PM20D1, ORMDL1, OGDHL, EDN2, RMP64, SCRT2, CD80, PRSS42P, KLKB1, ZNF358,
AARD, MIP, PDLIM7, SLC17A6, MAF1, ONECUT2, ELL3, GABRA1, DMAC2, CEP162, IGFBP1, B3GALNT2, NIPSNAP1, RPL30, KMT2A, PCDHGA2, ACP7, RAB2A, NUP98, MARCHF10, VCF1, RAVER1, FAM162B, ABRAXAS1, TINF2,
MCM3AP, DNAH6, TMEM204, DLC1, DZIP3, CNTLN, HAS2, PTGS1, PLXDC1, PPP1R27

Low expression (467):
TOP3B ZNF296 ATP6V0A4 PARP14 VPS13C FGD2 COQ10B COL5A2 SGCE CTSK RHEBL1 NT5DC2 CAMK1G STK4 BHLHA15 RIN2 MORC1 CHCHD6 TGFBRAP1 SLC68A1 CARM1 CIMAP1A VPS16 THPO CYP3A5
OMA1 TMEM196 BAIAP2L1 COMT C11orf24 C19orf47 MCEE WIPF1 TFDP1 SSTR5 TOMM6 NMT2 PAN3 SLC44A4 MCHR1 PPFIA2 TMEM114 SIRT5 ZBED3 NECAP2 CTSE RASGRP4 MPZ JMJD8 IL18BP
OTUD6A ZMAT5 SPATA2L CCR9 C1orf35 DCXR MATN2 HSD17B12 TMEM9B ATP11B MMP19 ARHGAP22 LCK APPBP2 RILPL2 LPAR3 KERA ARMC7 BIK INMT PRSS23 UGT1A3 TRH SERPINA10 CEP95
KNG1 CORO1A FGL1 NASP DPPA4 HTR3A CCHCR1 FBXO8 DUOXA1 SCARA5 CRIPTO SMYD4 PHOSPHO2 RNF167 SLC51B VPS4A AZIN1 VRK2 LUZP2 RNASEH2B WDR54 HS1BP3 CINP SLC16A8 FREM2
CXCR2 RPA3 STC1 CD5 MFAP2 SLC35F6 DNAJB11 THOP1 PHF23 FBRS DPEP1 HYAL3 C1QTNF7 LAP3 MBL2 C3orf70 RRP36 YAE1 ANTXRL C1orf54 DTNBP1 NDC80 DAZ2 MPDU1 GPN2
EMCN COX10 GIMAP6 TMA16 ZNF148 DLAT B3GALNT1 FEM1A ARHGAP1 MAGEB16 NAB1 RUNDC1 TADA2A CAMKMT MTERF1 SKP1 TPP1 ANXA13 RETREG1 THBS2 UQCRQ ERCC3 NFYB PRKD3 RPAP2
ANGPT1 EIF3B EFL1 DDN REXO2 BLOC1S3 PROZ CYP26A1 IFIT2 CLVS2 TPD52L3 SDK2 RPS6KL1 CPLANE2 CSNK2A1 TMEM202 ITGB3 MSTN TMEM185B NUCB2 ATP5PO ADGRA2 YAP1 TMEM181 GSTM4
LDLRAP1 VWA5B1 GRHL1 CCDC54 MMP21 RIPOR2 IKZF3 TIPE1 GET3 MTERF4 SHISA4 UBE2F FAP NCSTN SEH1L LANCL2 VMA22 RNF144B ANGPT2 NOL3 BRICD5 LRRC58 ARHGAP24 HABP2 ZNF32
NCR1 PTER RBP4 MYLK3 HERC6 TWF2 XKR8 NCAPH RNPEPL1 CST9L SLAMF6 SLC4A1 NOAZFP SVBP SAMD5 FEZF1 HINFP HOGA1 PARP3 DHRS11 MZT2A SHISA2 SI GMEB1 TERF1
TNNC1 GCM2 HFE FIRRM RPL18A EGLN2 PDZRN3 POMGNT2 GRAP2 LRWD1 NIPSNAP3A TEX55 EIF6 NRAS HOXC4 QTRT1 CENPU TBXA2R F9 RAB17 VILL PNPLA1 BCL7C ADORA2A MRPL12
EXO5 TCAP JAML F10 GSX2 MYPN YEATS2 EAF2 SRR SBNO2 ATP5PD TCIM DCTPP1 FANCE AVPI1 LMO7 QRFP L3MBTL3 AHSG FTCD FHL2 TSC22D2 EHD1 BCR TMC7
LDOC1 LPAR4 CDC20 LOX DNAJA1 CRTC2 MTR BZW2 NDUFB7 TMEM219 GPR119 RAD54B TUT7 DERL2 SEC14L3 ACTC1 EXOSC6 IFRD2 DEFB116 DDX20 ABCF1 VPS37C DOCK8 POC1A TSSK3
PPP1R9B BCL2L12 HSD17B13 OSBPL6 RSPO3 PLA2G15 USH1C KRCC1 ADI1 CRP RARS2 FLVCR1 OPRD1 MED23 C9orf50 FBXO42 NAA60 RNF223 ZNF446 RBP3 STEAP1 METTL24 FAM53A LCP1 FBP2
GDF9 ICAM2 YIPF4 SLC28A2 RAD51D NHP2 CREB1 MRPL36 ZNF623 MYH4 ABCA6 MAS1 CUL2 RAMP3 DLGAP3 ARF6 DHX40 DMP1 CHST6 GPR152 FAHD1 EIF3C TXNL4B MARVELD2 SMOC2
LOC646862 TMEM79 NAALAD2 SLC25A22 H2BC7 OTUB2 LCOR ZNF507 ILKAP OR51T1 MTHFD1L FEZF2 CMPK1 NFU1 CISD3 MAGT1 RHOH DTNA LYRM2 FIS1 TCL1A EYA2 PFDN2 CCDC148 IL27
UFSP1 ZNF691 GPR22 OLFML2B GOLPH3L ABCC1 HORMAD1 PDGFB ST6GALNAC2 SMC5 SQOR USP13 EIF1AD TMEM174 SLIT3 PLEKHA1 TAP1 SHBG MPG ZDHHC4 ZNF638 SERINC3 OLFM1 NINJ1 ATP10B
RTN4RL1 GAB3 NRIP3 DLG3 LPIN3 SLC38A11 EQTN GTF3C5 NABP2 MND1 FYCO1 SEC16B SARDH RALA TOR1B SULT1C2 SMIM8 FAM110A PRKCH SLC1A1 COX6B2 HACL2 CSTPP1 KMT5C GALK1
IL27RA CYP2U1 ADPGK UEVLD CRYBG3 PGD CTNNA2 C3orf38 SYTL4 MYO1C ADH7 OR13A1 PTGER4 UBXN2B LARP1 CLIP4 CMTM2 FBXL21P TMUB1 DPEP2 ANKIB1 NOP16 CCNB1 JAK2 PAH
NID2 VAV1 ZSWIM1 IL1A HOXC12 FGF3 MMP20 AP4B1 B4GALT3 FBP1 TROAP RADX TMEM60 OBSCN GBP7 PUS10 RRP9
